# thiosulfate transport

Organism: Homo sapiens
Source: Gene Ontology annotations
Aspect: biological process
Evidence codes: IBA biological aspect of ancestor

The directed movement of thiosulfate into, out of or within a cell, or between cells, by means of some agent such as a transporter or pore.

Genes annotated directly (1):
- SLC25A10 (solute carrier family 25 member 10): involved in, IBA

Identifier: GO:0015709
Synonyms: thiosulphate transport
Parent terms: is a inorganic anion transport; is a sulfur compound transport
